Ogden syndrome
Homo sapiens, Rat Genome Database disease ontology annotations

A syndrome characterized by postnatal growth failure, severely delayed psychomotor development, variable dysmorphic features, and hypotonia and has material basis in X-linked recessive or X-linked dominant mutation in the NAA10 gene on chromosome Xq28.

Identifier: DOID:0050781
Synonyms: N-alpha-acetyltransferase; NATD; N-terminal acetyltransferase deficiency; OGDNS; X-linked malformation and infantile lethality syndrome
Parent terms: is a X-linked monogenic disease; is a syndrome; is a carbohydrate metabolic disorder; is a N Acetyltransferase Deficiency; is a Growth Disorders; is a Multiple Abnormalities; is a Developmental Disabilities; is a Psychomotor Disorders
Evidence codes: IAGP association of genotype and phenotype

Genes annotated directly (1):
- NAA10 (N-alpha-acetyltransferase 10, NatA catalytic subunit): IAGP from ClinVar; IAGP from OMIM; IAGP from ClinVar PMID:18414213; 3 more
